Gene list: HMBOX1 human tf ARCHS4 coexpression
Species: Homo sapiens
Database: Enrichr library ARCHS4 TFs Coexp
Set type: genes whose expression correlates most with the named gene across public RNA-seq samples
Resource: http://amp.pharm.mssm.edu/archs4

Genes (299):
AAK1, ABCA9, AC007326.1, AC010287.1, AC010878.3, AC013429.5, AC022153.1, AC118758.1, AC156455.2, ACOT11, ADAM20P1, ADAM32, ADAMTSL3, ADGRD2, AFG2A, AGO3, AKAP13, AKAP9, AL354822.1, ALG11, AMZ2P2, ANKHD1, ANKRD12, ANKRD36C, ANKRD45,
ANKRD62, AP000347.2, AP000769.1, AP4S1, ARHGAP28, ASB3, ASH1L, ASTN2, ATAD2B, ATP10D, ATP9B, B4GALNT2, BAZ2B, BDP1, BKGD, BLOC1S6, BLTP1, BMS1P1, BMS1P17, BMS1P2, BMS1P7, BP-2189O9.2, BRAF, BRWD1, C12orf76,
C22orf31, C2CD3, CCDC125, CCDC144A, CCDC171, CCDC180, CCDC200, CDKL5, CDRT4, CENPC, CEP152, CEP295, CFAP69, CFLAR, CHD2, CHD7, CHD9, CHRFAM7A, CLC, CLDN20, CLN5, COL11A1, CROCCP3, CRPPA, CSRNP2,
CSRP2, CTD-2021A8.3, CTD-2554C21.2, CYB5R4, DAMA-236L13.19, DDHD1, DLEU1, DMAC2L, DNAH14, EFCAB13, EFCAB5, EPC1, FAM153B, FAM221A, FAM227B, FAM228B, FAM229A, FAM231D, FAM241A, FBXL20, FBXO24, FBXO38, FBXO48, FCHO1, FRK,
FRYL, FSIP2, GOLGA2P11, GOLGA6L9, GPATCH2L, GS1-600G8.4, GTF2IP7, GTF2IRD2, HAPSTR1, HELB, HERC1, HINFP, HTR1DP1, HTRA4, IGLL3P, INPP5B, INSRR, INTS6, INTU, KANSL1, KDM5A, KIAA0825, KIAA1328, KIAA2012, KIF6,
KMT2A, KMT2C, LCTL, LINC01347, LONRF1, LPP, LRCH3, LRRC37A2, LRRC37A3, LRRC37B, LRRC4, MACF1, MAPKAPK5, MBD5, MBTD1, MCF2L2, MDM4, MIPOL1, MMS22L, MORN3, MPV17L, MTCO3P39, MTNR1B, MYCBP2, MYLK3,
N4BP2L2, NBPF1, NEDD4, NIPBL, NLRP9P1, NOPCHAP1, NPFFR1, NPIPB4, NRIP1, NTRK3, NUGGC, NXNL2, OAZ3, ODF2L, OLA1P3, OR6W1P, ORC4, OSCP1, OSGEP, OSM, PACRGL, PARGP1, PCDHA4, PCDHGA8, PCF11,
PCNX4, PDCD6IPP2, PDIK1L, PDLIM1P4, PDXDC2P, PEAK1, PEAK3, PEX1, PGBD4, PHIP, PIK3R6, PIKFYVE, PKD1L2, PNISR, PNPLA1, POLR1HASP, POLR2J3, PRMT9, PRSS51, PTCHD4, RBBP6, RBM28, RBM39, RBM5, RBM6,
REV3L, RGPD5, RHEX, RIMKLBP1, RP11-1023L17.1, RP11-111M22.2, RP11-124L9.2, RP11-178C3.6, RP11-252A24.2, RP11-294O2.1, RP11-29O13.1, RP11-307A17.2, RP11-381O7.3, RP11-386I23.1, RP11-476B13.2, RP11-484L7.2, RP11-505K9.4, RP11-556O9.3, RP11-574E24.3, RP11-64D22.1, RP11-6K23.1, RP11-797H7.1, RP3-449O17.1, RP4-758J24.4, RP5-937E21.8,
RPAP2, RRN3P1, SEPTIN7P2, SFT2D2, SLC71A3P, SLFN12L, SLITRK5, SMAD5, SMG1P1, SMG1P3, SMG1P6, SMURF2P1, SORBS2, SOX6, SPATA6L, SPINK9, SSBP2, STAG3L2, STARD9, STK33, SUZ12P1, SZT2, TAOK1, TBC1D19, TET2,
TEX35, TFPI, TIGD1, TMPRSS11BNL, TOGARAM1, TRIM36, TSTD3P, TTBK2, TTLL1, TUBGCP4, TUT4, UBN2, UQCC6, USP34, VDAC1P4, VPS13B, VPS13C, WDPCP, WHAMMP3, WNT7B, WRN, WTIP, ZBTB25, ZBTB37, ZC3H11D,
ZC3H6, ZCCHC4, ZFP82, ZFPM2, ZNF280D, ZNF347, ZNF37A, ZNF37BP, ZNF382, ZNF394, ZNF419, ZNF431, ZNF445, ZNF460, ZNF471, ZNF487, ZNF506, ZNF555, ZNF562, ZNF667, ZNF8, ZNF808, ZNF814, ZNF891
